STAPHYLOCOCCUS AUREUS NASAL CARRIAGE (INTERMITTENT)
Homo sapiens, Enrichr library GWAS Catalog 2025

Set type: genes mapped to variants associated with a trait
Resource: https://www.ebi.ac.uk/gwas

Genes (11):
PP2D1, RELL1, SGO1, KAT2B, ROBO1, FBXO9, CILK1, GSTA4, ZNF532, UBE2E2, GALC
